Viral_Uchimura07_50genes
Homo sapiens, GeneSigDB

Table V. Genes common to 3 virtual cohorts.

Tissue: Viral
Study organism: Human
Platform: affy_HuGeneFL
Source paper: PMID 17970077, Table51

Genes (47):
ARHGEF12 BCR BMI1 CD59 CD74 CDX2 CREM CSNK1G2 CYP11A1 DSC3 ECM1 FEZ2 FMO1 FOSB GATA6 GCGR HLA-DMB HLA-E ID1 IDH3A IGF1 IL10RA INHBA IQGAP1 KCNK1
KCNQ1 MAP1A MBL2 MRC1 MYH10 PHKB PNRC1 PPP2R1A PTPRA RAP1A RPP38 S100A4 SEC14L1 SHB STAT1 TCIRG1 THBS1 TNFAIP3 TRIM10 USP6NL VIP ZFP36L2
